muscle (part 1 of 3)
Homo sapiens, Harmonizome dataset GTEx Tissue Gene Expression Profiles

A body tissue consisting of long cells that contract when stimulated and produce motion. (BRENDA Tissue and Enzyme Source Ontology, BTO_0000887)

Set type: tissue
Association: gene-tissue associations by differential expression of gene across tissues
Measurement: gene expression by RNA-seq

High expression (1609):
CHMP1B, ART1, PRKAR2A, ENO3, OBSCN, PCNT, YBX3P1, PPP1R27, ADSL, CASQ1, TNNT1, KCNA7, OPTN, ACTN3, RAPGEF1, NPLOC4, PSMD11, PSMD12, MYLK4, MYLK2, CASTOR2, YBX3, IDI2, WWP1, IP6K3,
UBAC1, FXR1, FXR2, KCMF1, ZYG11B, MKNK2, CHRNA1, LINC00311, COPS3, COPS5, DNASE1L1, RNF123, RPS20P21, SOD2, ADSS1, LBX1-AS1, USF3, UBE2G1, PFKM, EPS15L1, DCAF6, KLHL40, JSRP1, KLHL41, MRPS18A,
UBE3A, CLTCL1, FAM222B, TADA2B, FHL3, PSMD8, PSMD4, PSMD7, PSMD1, PSMD3, PSMD2, PLAA, MRLN, SYPL2, MYF5, MYF6, MYOD1, BIN1, LRRC47, PRECSIT, UBE2D4, UBE2D1, PPIAP13, KPNA4, KPNA3,
KPNA1, BOLL, KARS1, EIF4E2, CALML6, GNPAT, BAG3, UTP11, USO1, IPO7, USP38, ZBED1, SAR1B, LRRC30, PSMA7, UBR3, SMG1, EIF3J, PYGM, FAF1, PGM1, PGPEP1L, EGLN1, TTN-AS1, MYOZ1,
CACNG6, PPDPFL, RPUSD4, MMADHC, XPO4, AMPD1, OSBPL11, FEM1A, SETD3, ECPAS, FGF6, CHRNA10, RTP2, ILRUN, MYL1, CHRNB1, CAND2, ATP2A1, CLCN1, PPP1R2, LBX1, NRDC, NEB, TPM3, TMEM70,
EIF4G1, ADRM1, CACNG1, MIR133A2, CA3, RAPSN, PSMC1P1, TRIM72, FLII, HBS1L, ATP1B4, PHKG1, ASB14, ASB16, HECTD1, TTN, PRKAB2, ZNF106, DCUN1D1, UCP3, MSS51, PSMC1, OR7E97P, MTLN, ZBTB43,
MYBPC2, MYBPC1, TNNT3, RAB12, TNNI1, ATG9A, MIR761, DDIT4L, ANKRD23, CUTC, CHRNG, CHRND, KEAP1, CUL4A, MYL11, NFE2L1, CYB5R1, RYR1, RAD23A, BOP1, KLHL34, DUSP29, PRKAG3, KLHL33, KLHL30,
AGL, CSDE1, CLIP1, CUL5, CUL3, PKMP1, TMEM233, CACNA1S, NAA30, TMEM38A, MYOT, MYOG, STK25, DVL1, PSME4, PIPSL, PPM1B, PPM1A, HIF1AN, PHTF2, FYTTD1, MYO18A, CCDC43, AIMP2, STAC3,
SMTNL1, MIOS, ASB8, NEDD4, MUSTN1, TNNC2, MYH2, MYH1, MYH4, CAPN3, YIPF7, COA8, ALDOA, TMOD4, BTBD1, TRIM63, STRN3, C22orf39, FKBP3, LRRC20, CACNB1, PITX3, PPTC7, TMEM38B, HEXIM2,
SLC19A2, TNNI2, PPP1R2B, PSMD4P1, GRSF1, FAM220A, NXPE3, GYS1, RBM8A, SNORD116-12, MAFA, CDV3, OR7E93P, PDK4, DUSP13B, MYH8, GBX1, ABCF2, NAA50, SRRD, MYL6B, OR7E29P, PHKA1P1, UBFD1, SESN1,
RAF1, VPS4A, GAPDH, PDE4D, KTN1, NIPSNAP2, CDC37L1, TMEM11, CNBP, PSMB6, CIMAP1D, GAPDHP1, ASB12, DRG1, ARPC3P5, PHKA1, PPP6C, CTDNEP1, MAPK12, RPP25L, C19orf47, AMFR, DHRS7, SCN1B, PROB1,
CCDC197, RTN2, USP13, ALKBH5, OGFOD1, RASA4B, CDNF, KLHL21, GOLGA4, LRPPRC, MYH3, PRKRA, VGLL2, MAFG, KCNJ11, PCBD2, AMOTL1, DNAJB6, BEST3, LINGO4, KRT18P67, CIPC, HNRNPA1P66, SPTB, KIF1C,
MACROD1, RASA4DP, DLEU2L, PSMC2, CACNA2D1, CHCHD3, LTAP1, PSMA6, SEMA6C, JPH1, ZRANB1, USP24, PSMD14, CHAC1, EMC3, CKM, UBE2B, EPM2A, CUL2, RPL18AP2, CHAF1B, P4HA1, FKBP5, ABLIM2, SLC49A4,
IPO7P2, BRF2, ACTA1, USP47, OSBPL6, PSMC3, SMIM2-IT1, BCL2L13, HSF2, HDAC4, GAPDHP65, MYOZ3, RNU11, MNAT1, ABCF1, OTUD4, SMTNL2, USP6, MRPL14, TXLNB, ABRA, COQ8A, CAP2, SLC29A2, RASA4,
LPIN1, DYRK1B, YBX1, PDE4DIP, TPT1, MIR1-1HG, PRRT3-AS1, DDX1, METTL21C, CAVIN4, IPO13, AK3, RPL22P18, SLC7A6, EIF2B3, TOMM70, YBX1P1, C5orf22, CCDC63, ALDOAP2, USP25, NBPF13P, TRDN, PHKB, PLAAT1,
MDH2, PPP3CC, RPL3L, PHF20, MAP4, SLC8A3, VDAC1P1, PTCHD3P1, OR7E53P, METTL22, CARM1, DYNLT3P2, SLC25A34, PCM1, HADHA, MRPS18B, TIMM23B, DGCR6, NFIC, SUCLA2, EMC6, HAT1, TRPT1, CEP85, FBP2,
ISCA1P1, SCN4A, BLCAP, CMYA5, SLC16A10, AGBL1, XIRP2, C10orf71, SLN, SH3BGR, UFD1, DPH3, SOS2, MEF2C, HMGB1P10, HJV, HHATL-AS1, UBC, OR7E46P, MAP3K14, PACSIN3, VDAC1P2, HDIP1, CAB39, RNPS1,
KLHL38, SYF2P2, VDAC1, GLRX, GSPT1, TMEM201, SNRNP27, MIR1-2, ADCY9, SIRT2, PUDP, LRRC2, PINK1, PSMB5, HYAL4, PSMC6, CAV3, CDH15, TEAD4, POPDC3, IPO7P1, NT5C1A, RAI1-AS1, POLR2J4, PKIA,
POLR3GL, PPM1J, TRIM54, KRT8P20, FEZ2, HINT3, PPID, GFM1, GYG1, LMOD3, CHCHD3P3, GTPBP8, SLC25A46, AFG3L2, DIAPH1, KCNJ12, ALPK3, DHX36, STK11, FYCO1, SIX4, MYPN, LGR5, HIGD1AP16, MYO18B,
RBM8B, MEMO1, NRAP, NFATC3, FASTKD5, CUL1, CEP350, DDX19A, E2F6, TSSK1A, VWA8, COPS8, CFL2, PRKCQ-AS1, RETREG1, GADL1, SAMM50, TRIM7, KIF1B, GAPDHP44, EEPD1, THRAP3, GID4, USP54, TCEA3,
SLC38A1, SPPL2A, MRPS10, COPS8P2, EYA4, ARMC8, ST3GAL3, PAX7, MRPS15, SYNPO, AMPD3, FHL1, PPP3CB, BLTP3A, SHISA4, SPRTN, TFIP11, TRMT1L, UGP2, KPNA6, MN1, GMPR, RRAD, GUF1, ENDOG,
DNAJC21, DDX54, FTH1P19, LDHBP1, PREP, PDAP1, VPS37A, VDAC3, USP2, POLR3E, RPS4XP5, FASTKD2, ASB5, ITIH6, IL31, YBX1P2, UBE2CP4, NUP88, ANO5, POLR2D, TOM1, TACC2, OR10AB1P, PDCD2L, RAD23B,
ATP2A2, BACH1-IT2, EIF3C, APOBEC2, PLEKHM2, PRKCQ, PDLIM3, NOP16, NDUFB9, CFAP61, IL6R, SVIL2P, CORO6, SNORD62B, ERFE, NGLY1, AK1, COX10, SH3GLB1, FAM181A-AS1, RMND5A, STARD7, FEM1B, CRAT, C1orf21,
ZBTB44, RRP15, ANKRD2, PERM1, IGFN1, NLN, UBE3C, LYRM7, PRSS56, LRRC39, ART3, PPP2R3A, MEF2D, USP9X, KRT18P62, SLC25A6P5, CATSPER4, SLC25A12, ABCA5, CRKL, TMEM143, PARVB, SCHIP1, TOX4, PRKAA2,
SRPK3, MIR4687, KARS1P3, CIROZ, URB2, RPS26P4, GKAP1, UBQLN1, PDHX, KRT18P17, KCNJ2-AS1, RRP12, FBXO32, PLCD4, IMPDH1P6, STIM1, RSL24D1P6, KLF10, EIF1, SLC2A4, EEF1A2, HNRNPA1P38, ZBTB47, ANK1, PTPN3,
ASB10, DDN, ACTN2, VTA1, MYH13, MAP3K20-AS1, SYNC, IPO5, PLA2G4C, RBM24, EIF3A, PTP4A2, IDI2-AS1, SPAM1, CLCN4, PEBP1P2, RPL7P26, NANOS1, YPEL1, DCAF1, TRAP1, PLEKHF1, YBX1P10, FBXO10, EIF4E3,
CASTOR3P, CNOT4, G3BP2, PLPP7, ACYP2, APPL1, FAM47E-STBD1, ARIH2, SLC25A33, RPS6KA3, OR7E94P, MT1XP1, SLC25A26, P2RX6, MYOM3, METTL21EP, MRPS30, TARS3, FNDC5, GPATCH4, PHYH, MLXIP, TTC4P1, TAL2, STYXL2,
UBE2QL1, PABPC4, MAST2, RRAGD, ATP1A2, PCBP1, OTUD4P1, PPP1R3A, KLHL8, PTGES3L, CLIP4, MB, TNNC1, BCCIP, NODAL, TTL, SNHG16, UNC45B, PRKN, MYOM1, OPA1-AS1, PFKFB3, RHOBTB1, USP14, BZW1P1,
B3GALT1, TBX15, RPL12P37, PPP1CC, POMP, C10orf71-AS1, LMOD2, MYORG, GBE1, PGP, CLPX, TTBK2, CMSS1, LRRC38, LSMEM1, DEPTOR, DUSP26, KCNQ5, MAP3K20, KRT18P12, ACTR1A, TCAP, COX6A2, DUSP3, TSR1,
LMO1, PCMT1, RCC1L, RNA5SP216, MYBPH, SMYD1, FITM1, CSPP1, PADI2, DHRS7C, KBTBD12, MRPL15, SRL, ASB15, PSMA6P1, PAIP1, FBXL17, PYGO1, SNRPD2P2, SLC35G3, MRPS15P1, LSM10, SPRYD7, BAG6, NDUFS4,
ASB11, CEBPZ, IGF2R, ATP8A2P3, ACADM, SPAG7, GAPDHP40, DPH2, NBR1, CEP20, ASB2, UTP4, VDAC1P6, ARRDC2, SH2D1B, FHIP1A, KLHL24, ZFAND3, CNST, SETD7, MIR4440, RNF115, SGCA, STRIP2, NEXN-AS1,
MAF1, ATP5F1D, POPDC1-AS1, GAMT, PDE7A, LRRC14B, NDUFV2P1, ICMT, NPM1P49, SVIL, RB1CC1, CD99L2, CCDC28B, SFMBT1, UBL4A, ADCY2, SSH2, LINC00557, ARPP21-AS1, DDI2, MCU, ARID5B, HSPB8, GTF3C6, MIR649,
FSD2, MAP7D1, CSNK2A1, TUBA4A, MYH14, TTC4, RNF157, AGBL1-AS1, BCL6, PDLIM5, RBFOX1, CDK16, ASNSD1, MYH7, TUBA8, IFRD2, LDB3, GTF3A, KBTBD13, KIAA0232, RWDD2B, RBM18, NACA, LRRC52, ABCB7,
LINC00691, POPDC1, MTNAP1, NOS1, VCP, STK40, ATP13A5-AS1, NDUFS2, PRDX6, CS, MLIP-AS1, AMOT, UQCRFS1, PPP2R3B, HADHB, IL12RB2, COA6, SMAP1, MYL2, CSNK2A3, PDLIM1, ADAMTS17, SYNPO2L, IDH2, ABCC5,
GOT2, GPD1L, MAVS, NEU3, NAA15, PRKAR1A, OR2K2, NPEPPS, GAGE1, SMPX, P2RY2, P2RX6P, POLDIP2, TMOD1, GRK7, MIR3180-3, NNT, DTWD2, SGCG, CIAO2B, DMAC2L, FBXO40, HCCS, MT1X, RPL11P5,
ANKRD9, ARFGAP2, RPAP1, SNRPGP4, NAF1, ALDOAP1, MRPL40P1, PSMC1P9, MIR4269, ACHE, QRSL1, NEXN, PDK2, MAMSTR, PTP4A3, DLAT, WDR62, PPP1R1A, TMLHE, SQSTM1, SLC36A2, DPP9, RXRA, FLNC, CKMT2,
H4C8, CNTFR-AS1, MAPKAPK3, MYOM2, ATOSA, ACO2, DMD, RYR3, DYNC1LI1, OGDH, CAMSAP1, AKAP6, FUNDC2, CLIC5, H19, RPTOR, COPS2, NDUFV3, EGF, HSP90AB3P, MSTN, MLIP, TTC33, APOL5, KIAA1217,
TRIM32, NDUFB10, TMEM52, IPO8P1, NDUFS1, PTP4A1, COX7A1, HSPB3, HRC, FTLP15, PRKACA, NT5C3AP1, PKM, USP28, L2HGDH, XIRP1, HSPA9P1, PNRC1, FAM53B, EIF4A2P4, HOMER1, KLHL11, UACA, ESRRA, MRPL23-AS1,
ARPP21, NT5C3A, ASB18, SLC22A5, TBC1D8, PSMA1, CAMK2D, KDM7A, KRTAP19-3, PRKAG1, SLC25A4, TATDN1, MAP1LC3B, KLHL31, DNTTIP2, PFKFB1, GAPDHP63, ERVW-2, LIMS4, NDUFS7, SBDS, DCUN1D2, FABP3, CSRP3, CDK5RAP2,
MYL10, ACVR2B-AS1, UQCRC2, COQ10A, SBK3, BZW2, XTBD1, NMRK2, IDE, ADPRHL1, CLASP1, AGO2, CNTFR, SMCO1, TMEM182, COA7, MFN2, ANKRD1, MYOZ2, OIP5-AS1, CIMIP2B, MYL3, RNF10, MYH6, IL17D,
NDUFA12, MYH7B, MYLK3, MLYCD, YWHAG, NPAP1P2, HSDL2, MAP6D1, FYTTD1P1, PPP3R2, PDHA1, NOP14, PRSS42P, COX5A, MACO1, BUD23, CAMK2A, DOK5, LINC01194, RPL7P3, TIMM21, MIR628, VBP1, STRADBP1, MUSK,
SOX6, CPEB4, LRRFIP2, TSFM, HSPB7, HHATL, SBK2, NDUFV2, NRBF2P3, KIAA0408, RAB21, TRIP10, UQCRC1, KANSL2, ANXA7, SLCO5A1, LINC01554, HSPA9, EIF4EBP3, LIMS1, ZSCAN10, TECRL, UBQLN4P1, FLYWCH1P1, TPM2,
DNAJA3, DPF3, PSMA3, ECSIT, MYL12A, DENND2C, OR7E130P, GTF2IRD1, SYNPO2, OLA1, OIP5, NUDT19, BNIP3P1, COPS4, MRPS9, MAP2K6, C14orf39, H1-9P, PNPT1, ZC3HC1, USP19, CENPP, RIF1, RRM2B, LINC01620,
STAU2, ZNF593, CCSER2, RNF157-AS1, ZC3H12C, ATE1, SNORD109A, MAP3K7CL, GDNF, IDH3A, PFN2, KAT14, RILPL1, TOGARAM2, PANX1, NDRG2, BNIP3, ALPK2, MYADML2, COBL, COQ5, AGPAT3, DIO2-AS1, NOMO1, ACACB,
HSPB6, CARNS1, ARAF, MED14, SLAIN2, TXNL1, SMYD2, SNTA1, MAGEA6, GNRHR2, ABRAXAS2, SNORD116-2, CRY2, GOT2P2, ANKRD40, LINC00841, HSPA8P1, SDHA, ATP5F1B, MRPL37, ZNF579, AKTIP, SLC25A11, SRP68, LACTB,
MID1IP1, MAPDA, PEBP4, CYCS, DNAJB5, LONRF3, MIMS1, IMMT, DPPA2P4, NOP9, MRPL45, TRIM59, TRIM55, HNRNPA1P24, RBMS3-AS2, MEIOC, IBA57, NTAN1P3, NDUFB11, FOXO1, RPUSD3, TAF13, ABCC9, CHCHD2P9, MIR7515,
WDTC1, UBXN2A, KIF4B, MYMK, PM20D2, OPRD1, EI24P2, NDUFAF1, DAG1, MRPS7, AFG3L2P1, PRADC1, VDAC2, LINC00515, RORA, PLA2G15, PDE11A, NDUFAB1, RSL1D1, DUSP28, DYM, ZBTB18, SNURF, DDX59, NDUFA9,
RERE, PRPH2, YAF2, EN1, BYSL, SNORD116-7, NRIP1, TBCE, TATDN2P3, CECR2, PLEC, WHAMM, HTATSF1, ATP5F1A, TBX1, MAPT, TBC1D4, SLC16A3, TGM7, FOXK2, UBAP1, CDH20, PIAS2, FZD9, TPPP2,
PSMD6, KCNS3, TRAPPC9, EFCAB7, TMCC3, ANAPC11, PSMB2, SLC15A4, UQCC1, FOXO3, SIK2, CCDC141, LGALS17A, TAPT1, TWF2, UQCRFS1P1, HSPA8P8, WNT9A, MAP1LC3B2, SALL4P7, MRPS28, RABEP1, FGF21, ATXN7L2, CRNKL1,
ATP5MC2, OR1E1, OPA1, ZNF865, TMCC1, BPNT2, SUCLG2P2, SNORD116-15, SNORD116-9, C15orf61, SGCD, ZNF768, ATP5PD, COX7CP1, DCAF4L1, UQCRB, EHBP1L1, NDUFS3, LINC00415, ATP1A4, ATP5PF, COXFA4, OTUD1, RDX, MRPS22,
AAMDC, SDAD1P4, AKT1S1, MITF, ZKSCAN8P2, EIF5B, KRT8P11, MRPL36, PP13004, COX7B, SIX1, MTMR10, CPSF2, REXO4, ANKRD34A, CEBPG, POLR2J, ELOC, VHLL, LRTM1, PPFIA4, MAPKAPK2, UBALD2, IRAK2, TRIP12,
CRYAB, PPM1L, IL13, DOK7, RNA5SP79, LMCD1, CYC1, PPP1CB, TEX2, AKIRIN2, TIMMDC1, RPF2, NATD1, ATP8B5P, MRM3, WIPI1, NDUFB4P2, MTND1P23, RWDD4P2, PDHB, NOMO3, FILIP1, SLC25A30, SDHB, STH,
EIF3K, GPATCH8, MEGF10, NDUFB3, PSMA6P2, ASB4, BLTP3B, EIF3B, CCT6A, TIMM23, NKAIN1, C1orf105, OSER1, BAAT, LRRC66, MIR6723, RXRG, EFTUD2, SLITRK4, FOXO4, LSMEM2, ACTG1P4, ADAM21P1, SALL4P5, TATDN1P1,
POU4F1, SH2B2, ZBTB38, GNA13, ATP5PO, RORC, FREM2-AS1, TLK2P1, KCNE5, JMJD6, RPL37AP1, KLHL27, ATP5F1AP2, ODC1, FBXO30, FGGY, CHCHD10, LARP4, FHOD1, MPV17L, GRIP2, CACNA2D3, ZFAND5, EIF3CL, DBNDD1,
RRN3, SNRNP25, NPSR1-AS1, WSB2, FTCDNL1, VAPB, NDUFA5, LINC00693, SLC25A3, EGFLAM-AS4, DYSF, RGMA, MED14OS, HOXC10, SNORD64, UBL7, NDUFA6, CAST, PIK3CB, EIF2S1, MAGEA3, ZNF703, PEX19, PEX5, AMER1,
GOT1, ZCWPW2, DLD, SNRPGP3, GTPBP4, SLC35A4, PLIN4, SNRNP35, GLUL, CALM1, CEP63, MTRNR2L10, OR7E33P, ARL8B, B4GALT5, MRPL1, BTBD7P1, TTC7B, PHAF1, RBM38, DBIL5P2, PALS2, MIR486-1, TRMT6, UGT3A1,
TLCD3B, MRPL33, GNRHR2P1, LRRC10, TPI1P1, GPR157, SIX6, CCDC127, TMEM65, TIMM44, ANKRD28, ELP3, SBK1, SNORD116-14, TICAM2, NKIRAS1, RPRD1B, MAPRE3, CNKSR1, CPEB3, CDRT15P3, SOCS7, UQCR10, VEZT, SCN3B,
EIF5AP4, SNORD116-8, C19orf12, AARSD1, FAM238C, DCTN4, FECH, IQSEC2, DPP8, PYDC1, IMPA2, PABPC1P10, KIF13A, FBXO45, MIR4506, SLC22A2, CISD1, NDUFAF4, MTRNR2L8, ATF4P3, B3GALNT2, OLA1P1, USP10, MAP2K1, SIX2,
NMNAT1, UNC13C, NIPSNAP3B, BACH1, ARPP19, SSX1, ZNF41, PFDN2, HK2P1, SEPHS1P6, MRS2, TIMM8BP2, ZNF556, BMS1, CLLU1, NDUFB5, SLC6A10P, ATP5MFP1, SCT, CHCHD2, B4GALNT1, OTX2-AS1, PPP1R3C, MBNL1, VEZF1P1,
RFX7, ENAM, FAM47DP, MTRNR2L2, MMAA, FARSB, HS3ST5, DGKD, FSD1L, DPPA3P2, CCDC140, MIR632, UPK3A, USP32, RPS6KL1, FASTKD4, DDB1, NKAPL, R3HDM1, SAMD8, MTHFD1, NFATC1, MRPL9P1, GADD45A, NDUFB1P1,
GPR179, HMGB3P12, PITX2, SLC43A2, PLCL2, PCBP4, HSPB1P1, ABCC12, KHDRBS3, DYNLL1P1, HAX1, WDR43, SLC7A2, NDUFB4, NR2C2, TWNK, CASQ2, MTND5P11, NEURL1, PPP1R3F, COQ9, KAT2B, UBE2MP1, RIOX2, ZNF672,
FAM41C, MRPL40, TAF7, OSBPL1A, PTGES2, VN1R28P, GGT7, DSCR8, HMGB3, MEF2C-AS1, TMEM150A, SGCB, GET1P1, CTNNA3, TTLL11, NARS2, DIP2A-IT1, ACSL1, RHOQP2, STRADB, CAMK2B, RANBP9, NYAP2, MED13, FAM181A,
HK1, SMIM20, MIR5008, RHOQ, NDUFAF5, TOB1-AS1, TEX12, BANF1P3, PNPLA8, ANKRD46, PREB, MRPS35, SERBP1P1, TSLIG3A, CLDN25, OR7E15P, ZNF33CP, SNHG6, EEF1GP3, ULK1, EIF4A2, RPS16P9, NAA25, OPN4, NFU1,
PAIP2B, POLR3D, RBM20, GPD1, MTND2P28, SERBP1, PSMC4, WIPF3, EIF4BP3, GEMIN8P4, COX5B, RHOQP3, SNORD116-16, PLCL2-AS1, USP39, PSMC1P3, CTAGE10P, LIN7B, SNORD116-1, NDUFV1, COX6B1, POLE3, PA2G4P3, OXA1L, FXYD1,
PTPN14, CLUH, KNOP1P4, OTOF, STRAP, FAM53C, SNAI3, ACAT1, MTOR

Low expression (6128):
MYDGF, LPCAT1, PSMB8, HMGN1P4, CHMP4A, ENO4, FKBP1B, PGLS, RIPK2, WDR11, CALR, PLCD1, LHX5, CDIPT, ERF, TLNRD1, MESD, TAPT1-AS1, POGK, C18orf32, TSLIG3C, SMIM15, PPIB, SHFL, UGDH,
DYNLL1, P2RX4, RABAC1, ODF2, KIF3B, LRRC3-DT, COX6A1, OR2AO1P, CBX4, PFKL, SSR1, OS9, SPATA1, TBC1D10A, NMRAL1, C1orf159, ZNF544, MAP3K13, ADNP2, MIR5047, WHR1, SPATA31H1, TM7SF3, CERS4, CERS2,
UBE2L6, CNPY3, NSUN3, HHAT, RNVU1-14, SNORA60, LRRC45, CCDC159, MANSC1, TMEM107, ALDH18A1, TRIP6, TBPL1, ZFP69B, CMTM6, B4GALT4, MPV17, IFIH1, ZFP69, NDOR1, DTD2, TWF1, WDFY2, SLC27A3, TBCK,
ERP29, RAB8A, LDAH, SHTN1, MGAT5, MAN2B2, C4orf33, ASL, PRELID1P1, PRXL2B, NIPSNAP1, GLMP, BCAP31, HYOU1, GNB5, GNB1, RUSC1-AS1, PRCP, CENPCP1, SLC25A22, PSAT1, PPIP5K2, RUSF1, AP3S1, MAGOHB,
DGKQ, PDIA3P1, POFUT3, MANF, RTP4, ZC4H2, SUMF1, ETV2, TCEAL8, CDR2, LGALS8, HSP90B1, LIMD2, B3GNT2, ATG16L2, MMP24OS, IDUA, NECAP2, HMGN1, VPS26B, RPS10P16, RAB2B, SHISA5, RDH11, CHKB-DT,
COX6A1P2, LINC00563, UNC45A, SLC39A9, ARSA, PLXNB2, SEC61B, SLC30A1, NUDT5, IL17RA, SS18, FN3KRP, IFT25, TRIQK, QPCTL, HYAL3, SOX12, ZNF467, ATP13A3-DT, PDIA3, TRIM11, PRMT6, ARPC1A, JUND, FUCA2,
SNORA29, TRIP4, SEPTIN8, PTMA, SLC33A1, ZNF780A, TMEM14A, PIGB, PIGM, NSMCE1, VPS41, ZNF845, CYBC1, E2F5, RAB43, SLC35D2, KLHL36, IFT20, IRF3, DAP, AGK, PIK3CD, ARF3, ARF4, TMEM234,
ZNF630, MIR5193, CDK3, CDK6, FOXN3-AS1, ADAR, RNF26, SLC12A9, DTYMK, NPFF, SNORA37, CATSPER2P1, ID2, RNA5SP39, ABHD12, ARPC5, SLC35A5, CLUHP3, POP5, MIR1539, UNC119, OR4F7P, SPATA2L, CRYBB2P1, BUD31,
TMSB4XP4, PAXX, TONSL, SLC25A5, CMIP, COMMD6, STX10, DPP7, DUSP5, ZC3HAV1, ZNF525, HPS1, YIPF5, ARAP1-AS1, PPIAP29, BET1L, GAS2L1, PDXK, RAD54B, HSD17B7, KLHL9, PRKCSH, ZNF707, MANEA, MGAT2,
SNX14, HELZ2, TXNDC12, SPAG1, CORO1B, PGAM1, RNVU1-20, UMPS, RPL36P4, ARHGEF1, CISD2, SLC22A15, SNORA20, IRF9, CXCL16, DMXL2, WIPF2, TMEM170A, NPC2, SLX4IP, TWF1P1, KIRREL3-AS1, HCST, MYD88, MITD1,
EDEM2, NBPF2P, RAB43P1, SNHG11, PRELID1, TMEM87B, FNDC3A, SIRT6, PDIA4, DPAGT1, BTN3A2, ARAP1, BAIAP2-DT, MIR1227, DGUOK-AS1, FBXL19, FKBP11, HNRNPA1P59, EEF1A1, SMIM14, RPS12P20, OSTF1, POGLUT2, MANBA, CPT1A,
SERP1, SLC9A7P1, ZNF726, VAV2, ATF6B, SPATA45, HAGHL, LMF2, STARD4, NOPCHAP1, MTHFD1L, NAA60, CD5L, MAP3K11, SPINT2, KLF16, SAMD12, KCTD17, CARHSP1, LARP1P1, APC2, ARAP1-AS2, PPIAP19, GPR84, FBXL14,
ZKSCAN7, DRC2, H4C5, MIR3652, MEA1, CORO1A, RCCD1, MYL6P3, TMSB4XP8, FAM111A, NADSYN1, VPS9D1-AS1, IFI6, H2BC12, SCARNA9, NBPF15, ZSCAN32, ABAT, NOL4L, SOCS5P4, PGM2, VKORC1, LASP1, LRRC3, CAMKK2,
MTX1, ZNF625, DHRS1, CD4, ST20, EFHD2, EML2, TMEM253, EXT1, ARMCX6, TEKT5, HEATR5B, PDCD10, MTMR4, AMPD2, ZNF890P, DPRXP2, ST7, TTYH3, EEF1A1P13, TBC1D8B, ZNF815P, SUCO, PRR25, C1GALT1C1,
CARMIL1, PGBD2, FBXO44, GBP3, KIFC3, GUK1, TEN1, MOV10, SAT1, TMED3, BET1, NME3, DAD1, COX5BP6, LINC00623, IL7, SH3BGRL, ATP10D, SKA2P1, RNASET2, H4C2, SLC35B3, CTBS, CKS1B, ACTG1,
NIPSNAP3A, EEF1A1P19, BCR, ZNF557, TTC39C, TMEM248, DHFR2, SPRING1, RAP1GDS1, TEDC1, TMEM59, CAPN10, SLC31A1, RIC8A, PRPSAP2, SETDB2, GLB1, NAIP, GCHFR, RAB5C, ZNF562, TPM3P9, POGLUT1, HSD17B7P2, TNFSF13,
FAM156B, FKBP2, NECAP1, SPCS2P4, EEIG1, KCND1, SACM1L, TRIR, MAN1B1, NSMF, GORAB, TMEM216, PLSCR1, BCAS4, CDC7, NUDT16L1, KMT5C, DNAAF11, SOWAHD, SNORA7B, TPST1, NTHL1, PTPN18, LKAAEAR1, RAD51D,
IL1B, SQLE, MIR671, AP1G2, FAM3C2P, ANKRD13D, ISG15, INSIG2, SLC25A5-AS1, HCG20, FAM110C, YIPF3, ANKRD13C-DT, CBX8, TYMS, INTS6, GBA1, COPE, COMMD4, NBPF3, NUMB, LPIN2, IFIT5, ALCAM, POFUT2,
UBP1, NFKBID, MBIP, C1orf220, TMSB4X, DPM2, RPL39L, HHIPL2, NUDT18, MIS18A, AP1S1, YWHAQ, MOSPD3, CCDC61, IRAK4, ITPR2, PPIAP6, IFNAR2, NUS1, SUGT1P3, SNORD7, ALG8, NSUN7, EML4, SIPA1,
NICOL1, IFT80, PCNX3, NECTIN1, EEF1A1P5, OSTC, ZNF813, MZT2A, MBOAT7, FDPS, TAF1A, GMPR2, MARCHF8, RHOC, SUGT1, STT3A, TMSB4XP1, CPQ, ASNS, IGBP1-AS1, PARP8, GBA1LP, ELOVL1, FAM174C, NPAS1,
SNORA28, SEMA4B, H2BC27P, ARCN1, ERICH6, USP6NL, RFT1, ANO7L1, RIMBP3, CLTA, EOLA2, PPIAP31, GOSR2, HEMK1, PPIAP22, TCTN3, TMEM52B, TMEM127, COMMD8, IFI35, NIT1, B3GAT3, IER3, H4C11, HEXA-AS1,
FAM117A, ZNF224, PDK3, DNAJB11, CTSO, SSPOP, ZSWIM3, TBC1D9, ACLY, ARSD, SLC50A1, ZNF329, TMEM106C, SLC38A10, RPL5P11, TMSB4XP6, CYP2D7, GAPT, TMEM121, DYNC2I2, ARPC3, LYN, CHKB, C11orf65, PMM1,
STK35, ARSD-AS1, TM9SF2, VESTAR, YDJC, TMEM254, SDF4, ZCCHC3, TMCO1, MZT2B, PRR14L, RPL39P34, H1-12P, TRIM61, KCNK1, SLC2A6, CD101, ZKSCAN4, POLR2G, RSRP1, CAP2P1, SPIN4, SNORA56, EID3, A1BG,
CYBA, ZNF808, RSPH14, L3MBTL4, JAK3, LST1, VMA12, OR1J4, CRYBA4, ATP8B3, ZNF443, APOBEC3H, GCNT7, ULK4, RPL3P4, TENT5A, APLP2, H2BC26, ZBTB9, LHX4, PDCD6, SLC25A6, CRELD2, SPCS2, SYCE2,
WDR83, DUSP18, SPATA13, ARHGDIA, PLD2, IGSF8, ZNF20, RGS19, HLA-V, MARCKS, ACRBP, PHGDH, RPL3, OSCAR, TMOD3, MIR3064, RIMOC1, CLSTN3, THBS3, ARL16, AGRN, RPGRIP1, C5AR1, MCTP2, RPS2P1,
SPAG4, SLC27A5, ITFG2, SEC61G, NEMP2, GDAP2, SFI1, ORMDL3, MERTK, LEKR1, ZNF862, LAMP1, CENPC, PPIA, TMED9, PHF11, VMA22, TMPPE, PPP1R35, MIR636, WDR45B, GPR65, BTN2A2, ZNF572, RBM45,
CKLF, DYRK3, NBPF12, TKT, CCDC163, CD300A, MFSD1, GARIN2, PCED1A, STK16, ZMYM6, UBA7, CLPTM1L, DRC12, GANAB, BAX, PPIAL4G, TNFSF13B, SRSF9, PMFBP1, PRAM1, DNAL4, UBQLNL, ZNF878, CDC37P1,
KIAA0753, RBBP8, CFAP20DC, IGBP1P1, RBBP9, TARBP2, UBXN11, SEC23B, WHRN, KCNMB3, NFAM1, CFAP20, SLC41A2, IER2, MMP24, SLC36A4, HIF1A, CCL7, GRIN2D, SNX17, TRA2A, RCE1, MRPL54, SPATA33, ANKRD13A,
ARL6IP1, SSR4, TRGV7, FMR1, ZNF101, BAD, FAAP20, CLIP2, SIGIRR, NR1I2, KRT18P48, PGRMC1, FLVCR1, LINC00920, SMIM15-AS1, FAM107B, CYP51A1P2, BEX5, METTL18, EEF1A1P6, SPTAN1, SH3GL1, DGKE, TMEM219, TMEM176B,
GMFB, ZNF230, ABRACL, LASP1NB, LIPA, ABHD17AP6, H4C9, LRRC37A17P, FAM151B, TRADD, OR2A9P, MPZL1, FBXO7, ZFAND2A, RPS2P32, ASGR1, FBXO5, TSPAN10, TMEM243, GZMM, COQ8B, CBX1P4, MYL6, KNTC1, MX1,
PPP1R12C, RPL3P2, WIPI2, SNORD14A, PNMA3, MTX1LP, FBXO41, LINC00208, GPR82, CEP164, EMC10, PABPC1L, CFAP68, MIR4313, CEP41, RPUSD1, MIR4709, HDAC1, ZNF600, EBP, ZNF141, SMPD2, ZNF850, USP43, FBXO8,
ARHGAP45, GALK1, ACTN4, MINPP1, ST3GAL4, CHST11, ATOX1, RNF24, BTG3, DHCR7, HMOX2, IKBKE, GPR137B, DENND1C, LEPROTL1, DOK1, ARPC1B, EIF2AK2, CUZD1, ZFP64, ATG4C, OGG1, MYO9B, TGDS, FCHSD1,
ZGPAT, APTX, H2BC8, DPRXP4, AIG1, EML3, TPM3P6, FCRLB, NLRP14, GCA, ING4, BTN3A1, ZWINT, CDK5RAP3, ARMC7, ZNF334, WLS, CARD9, ZNF497, CLECL1, HSPA13, GEMIN8, XCL1, RRP7A, COPB2,
CFAP96, DHRS13, WDR54, SKP2, SKA2, AIFM3, CD37, RPL5P12, PTMAP5, MVD, BCRP8, FANCG, ARL15, CRYZ, TMEM106A, RPS14P3, GUSB, GLI4, GUSBP3, C17orf67, DSN1, KRT18P29, TOP6BL, SLC12A8, OLMALINC,
NRBF2P5, RPL18P10, H3C4, SPACA6, TAPBP, ACOT7, ZNF254, AGFG2, COPB1, NKAPP1, IL23A, TMEM191C, SLC39A8, SRC, NUTM2E, SLC18B1, H2AC8, A1BG-AS1, DUSP12, PRKAG2-AS1, H3C1, MROH1, USB1, IL4, TRIM21,
VPS9D1, CREBL2, RAB1A, PIGO, PRR5, TMEM183A, PPIAP11, TRGV5P, LY86, TRMU, H2BP2, CA13, TMPRSS6, ATP6AP1, MLLT10P1, GMCL1, ZNF675, CCDC88B, CINP, FBXL9P, TMEM191A, ZFPM1, PEAK3, CCR6, FAM27D1,
GRID2IP, HLA-F-AS1, FGF14-AS1, RAP2B, HSPA5, PRR5L, SH3GL1P2, CABIN1, KIFC2, XYLT2, PLD1, IDNK, ATP6AP2, DOLPP1, TLCD1, RN7SKP5, TGIF2, ABHD17A, XKR6, TMEM198B, SLC39A7, TRPC5, TGOLN2, CLU, ZFYVE19,
ZNF761, DNASE1, LMTK3, WHR1B, KIRREL2, GPR108, HMGN1P38, HAUS1, CALCP, SDF2L1, DHX58, CYP7B1, DLK2, KBTBD7, MNT, PLXNA3, LDLR, CUL4B, AIP, KIR3DL3, RIMBP3B, KATNIP, RAB11B, LGALS8-AS1, PTMAP2,
C11orf24, PITPNB, MR1, GCH1, PGAP3, SARM1, ZNF682, RELL2, CTSH, SPA17, GTF2E2, NOTCH1, PPOX, FCER1G, ZNF225, TRANK1, IRF2BPL, MMP23B, P3H1, CENPT, TPP1, TRAF4, MICB, NAB1, GMIP,
HPSE, NLRP4, ANKRD18A, TRGV4, RNPEP, LY6E, RNF216P1, PARVG, LMF1, SCLT1, CYP21A2, CGAS, SLC35B2, IGLJ1, XBP1P1, CASP6, ATM, CNGA4, MAP3K21, DDAH2, NADK, EXO5, SNORD88B, TIFA, RABGEF1,
LRRCC1, OTUB2, TMEM128, SDF2, TSSK6, USP35, ANGPTL3, BACC1, GHDC, ADA2, H4C4, ARHGAP19, RNF40, ADGRB1, KAZN, HLA-K, TMEM176A, BEX4, CCL4L2, CNTNAP2, CAPS, SSR2, PIP4K2C, RIBC2, H2AC12
